Gene list: GOMF_RECEPTOR_ANTAGONIST_ACTIVITY
Species: Mus musculus
Database: MSigDB 2026.2.Mm, GO molecular function
Description: receptor antagonist activity
Exact source: GO:0048019

Members (17):
Agrp, Dkk1, Lrpap1, Il1rn, Mtrnr2l7, Dkk2, Angpt2, Igsf1, Wfikkn1, Dkk3, Adh7, a, Wfikkn2, Dkkl1, Dkk4, Ccl5, Fst
